Organism: Mus musculus
Source: miEAA, GO Annotations indirect mature

microRNAs (16):
- mmu-miR-1b-5p
- mmu-miR-297b-3p
- mmu-miR-329-3p
- mmu-miR-362-3p
- mmu-miR-466a-3p
- mmu-miR-466b-3p
- mmu-miR-466c-3p
- mmu-miR-466d-3p
- mmu-miR-466e-3p
- mmu-miR-466f-3p
- mmu-miR-466i-3p
- mmu-miR-466m-3p
- mmu-miR-466n-3p
- mmu-miR-466o-3p
- mmu-miR-466p-3p
- mmu-miR-467g

microRNA set: sweet taste receptor activity (GO:0033041)
